Disease: Hypogonadism
Species: Homo sapiens
Database: Comparative Toxicogenomics Database
Identifier: MESH:D007006

Therapeutic target genes (5):
- GNRH1 (gonadotropin releasing hormone 1): PMID 20063086
- LEP (leptin): PMID 15070752, 9500540
- FSHB (follicle stimulating hormone subunit beta): PMID 18449926, 24739304, 8263139
- LHB (luteinizing hormone subunit beta): PMID 15602022, 1727547, 18449926, 8263139
- CGB3 (chorionic gonadotropin subunit beta 3): PMID 8263139, 9334596

Marker or mechanism genes (13):
- CYP17A1 (cytochrome P450 family 17 subfamily A member 1): PMID 18645707
- LEP (leptin): PMID 15070752, 9500540
- GNRHR (gonadotropin releasing hormone receptor): PMID 15625238
- FSHB (follicle stimulating hormone subunit beta): PMID 18449926, 24739304, 8263139
- PRL (prolactin): PMID 15829128
- NR0B1 (nuclear receptor subfamily 0 group B member 1): PMID 7990958
- LEPR (leptin receptor): PMID 17229951
- POLD1 (DNA polymerase delta 1, catalytic subunit): PMID 23770608
- TAC3 (tachykinin precursor 3): PMID 19079066
- SLC29A3 (solute carrier family 29 member 3): PMID 20140240
- LHB (luteinizing hormone subunit beta): PMID 15602022, 1727547, 18449926, 8263139
- CYP19A1 (cytochrome P450 family 19 subfamily A member 1): PMID 9177373
- TACR3 (tachykinin receptor 3): PMID 19079066
